establishment of protein localization to organelle
Homo sapiens, Harmonizome dataset GO Biological Process Annotations

The directed movement of a protein to a specific location on or in an organelle. Encompasses establishment of localization in the membrane or lumen of a membrane-bounded organelle. (Gene Ontology, GO_0072594)

Link: http://amigo.geneontology.org/amigo/term/GO:0072594
Set type: biological process
Association: gene-biological process associations from curated gene annotations
Measurement: association by literature curation

Genes (305):
AGT, AIP, AP3B1, AP3M1, ATP9B, BAX, BECN1, BID, CBLB, CFL1, CHCHD4, CHMP4A, CHMP4B, COX18, DAG1, DDOST, DNAJC19, DNLZ, DRD1, EGF, F2R, FBXO7, FGF9, FIS1, FYB1,
GCC1, GCC2, GDAP1, GFER, GOLGA1, GOLGA4, GOSR2, GRPEL1, GRPEL2, H1-5, HES1, HGS, HIKESHI, HSP90AA1, HSPA4, HSPA9, HTT, IFT122, ING1, IPO11, IPO13, IPO5, IPO7, IPO9, JAK2,
JAK3, JUN, KPNA1, KPNA2, KPNA3, KPNA4, KPNA5, KPNA6, KPNA7, KPNB1, LAMP1, LMNA, LONP2, LRWD1, LZTFL1, MACF1, MACROH2A1, MACROH2A2, MAPK1, MAPK9, MCM3AP, MFF, MFN2, MGARP, MOAP1,
MTERF4, MTX1, MTX2, MTX3, NAGPA, NCKIPSD, NDUFA13, NEDD4, NOP58, NRAS, NUP155, NUP214, NUP93, OPTN, PACS1, PAM16, PDE2A, PDIA3, PEX1, PEX10, PEX12, PEX14, PEX16, PEX19, PEX2,
PEX26, PEX3, PEX5, PEX5L, PEX6, PEX7, PHIP, PIK3R1, PIK3R4, PML, PMPCA, PMPCB, PPP1R10, PPP3CA, PRICKLE1, PTTG1IP, RAB10, RAB11A, RAB33B, RAB3GAP1, RAB3GAP2, RAB6A, RAB7A, RAB8B, RAN,
RANBP17, RANBP2, RERE, RGPD1, RGPD2, RGPD3, RGPD4, RGPD8, RPAIN, RPL10, RPL10A, RPL11, RPL12, RPL13, RPL13A, RPL14, RPL15, RPL18, RPL18A, RPL19, RPL21, RPL22, RPL23, RPL23A, RPL24,
RPL26, RPL26L1, RPL27, RPL27A, RPL28, RPL29, RPL3, RPL30, RPL31, RPL32, RPL34, RPL35, RPL35A, RPL36, RPL36A, RPL37, RPL37A, RPL38, RPL39, RPL3L, RPL4, RPL41, RPL5, RPL6, RPL7,
RPL7A, RPL8, RPL9, RPLP0, RPLP1, RPLP2, RPN1, RPN2, RPS10, RPS11, RPS12, RPS13, RPS14, RPS15, RPS15A, RPS16, RPS17, RPS18, RPS19, RPS2, RPS20, RPS21, RPS23, RPS24, RPS25,
RPS27, RPS27A, RPS28, RPS29, RPS3, RPS3A, RPS4X, RPS4Y1, RPS5, RPS6, RPS7, RPS8, RPS9, RPSA, RUVBL2, RYR2, SAMM50, SCARB2, SEC11A, SEC11C, SEC61A1, SEC61B, SEC61G, SEC62, SEC63,
SGF29, SIX2, SLC25A6, SNF8, SNUPN, SNX16, SORL1, SPCS1, SPCS2, SPCS3, SPRN, SPTBN1, SRP14, SRP19, SRP54, SRP68, SRP72, SRP9, SRPRA, SRPRB, SSR1, SSR2, SSR3, SSR4, STAT3,
SYK, SYS1, TCF7L2, TGFB1, TGFB2, TGFB3, TIMM10, TIMM10B, TIMM13, TIMM17A, TIMM17B, TIMM21, TIMM22, TIMM23, TIMM44, TIMM50, TIMM8A, TIMM8B, TIMM9, TMCO6, TNFAIP3, TNPO3, TOB1, TOMM20, TOMM22,
TOMM34, TOMM40, TOMM5, TOMM6, TOMM7, TOMM70, TPR, TRAM1, TRAPPC8, TRIP11, TRNT1, TRPS1, TSC2, TSPAN10, TSPAN17, TSPO, TXNIP, UBA52, VPS13A, VPS13C, VPS13D, VPS25, VPS28, VPS41, VTI1A,
VTI1B, YWHAZ, ZFAND6, ZFYVE16, ZFYVE9
